# regulation of fungal-type cell wall (1->3)-alpha-glucan biosynthetic process

Organism: Candida parapsilosis CDC317
Source: Gene Ontology annotations
Aspect: biological process
Evidence codes: IEA electronic annotation

Any process that modulates the frequency, rate or extent of the chemical reactions and pathways resulting in the formation of (1->3)-alpha glucans, compounds composed of glucose residues linked by (1->3)-alpha-D-glucosidic bonds, found in fungal-type cell walls, including those of ascospores.

Genes annotated directly (3):
- RHO2 (Rho family GTPase): acts upstream of or within, IEA
- RHO1 (Rho family GTPase): acts upstream of or within, IEA
- PKC1 (protein kinase C): acts upstream of or within, IEA

Identifier: GO:0070610
Synonyms: regulation of fungal type cell wall 1,3-alpha-glucan biosynthetic process; regulation of fungal-type cell wall 1,3-alpha-glucan anabolism; regulation of fungal-type cell wall 1,3-alpha-glucan biosynthesis; regulation of fungal-type cell wall 1,3-alpha-glucan formation; regulation of fungal-type cell wall 1,3-alpha-glucan synthesis; regulation of fungal-type cell wall alpha-1,3-glucan anabolism
Parent terms: is a regulation of fungal-type cell wall biogenesis; is a regulation of cell wall (1->3)-alpha-glucan biosynthetic process
Regulates: regulates fungal-type cell wall (1->3)-alpha-glucan biosynthetic process
